# Tangier disease

Organism: Drosophila melanogaster
Source: Alliance of Genome Resources disease annotations
Evidence codes: IEA electronic annotation

A hypolipoproteinemia that is characterized by markedly reduced levels of plasma high density lipoproteins resulting in tissue accumulation of cholesterol esters and that has material basis in homozygous or compound heterozygous mutation in the ABCA1 gene on chromosome 9q31.

Associated genes (1):
- ldd (lipid droplet defective): implicated via orthology, IEA based on Abca1 (Mmu)

Identifier: DOID:1388
Synonyms: A-alphalipoprotein neuropathies; A-alphalipoprotein Neuropathy; Alpha High Density Lipoprotein Deficiency Disease; analphalipoproteinemia; Analphalipoproteinemias; Cholesterol Thesaurismoses
Parent terms: is a polyneuropathy; is a Hypoalphalipoproteinemias
